Compound: SULPROSTONE
Species: Homo sapiens
Database: Probes & Drugs

Targets (7):
- PTGFR (prostaglandin F receptor): agonist; biochemical pActivity 6.7
- MEN1 (menin 1): biochemical pActivity 5.0
- KMT2A (lysine methyltransferase 2A): biochemical pActivity 5.0
- THRB (thyroid hormone receptor beta): biochemical pActivity 4.15
- PTGER1 (prostaglandin E receptor 1): agonist; biochemical pActivity 6.95
- RORC (RAR related orphan receptor C): biochemical pActivity 5.6
- PTGER3 (prostaglandin E receptor 3): agonist; biochemical pActivity 9.16
